Organism: Homo sapiens
Source: Harmonizome dataset PFOCR Pathway Figure Associations 2024
Set type: pathway
Association: protein-pathway associations extracted from figures in published literature
Measurement: association by literature curation

Genes (7):
- EGFR (epidermal growth factor receptor)
- GRB2 (growth factor receptor bound protein 2)
- IGF1R (insulin like growth factor 1 receptor)
- MTOR (mechanistic target of rapamycin kinase)
- PDK1 (pyruvate dehydrogenase kinase 1)
- PTEN (phosphatase and tensin homolog)
- SRC (SRC proto-oncogene, non-receptor tyrosine kinase)

Gene set: PMC11149107__F1
HER3 targeted therapies in the clinic and HER3 downstream signaling pathways (Pathway Figure Optical Character Recognition, )
Study: PMC11149107
Link: https://pfocr.wikipathways.org/figures/PMC11149107__F1.html
